Organism: Homo sapiens
Source: miEAA, miRTarBase mature

microRNAs (22):
hsa-miR-100-5p, hsa-miR-1295a, hsa-miR-1295b-3p, hsa-miR-214-5p, hsa-miR-24-3p, hsa-miR-340-3p, hsa-miR-383-3p, hsa-miR-4284, hsa-miR-4293, hsa-miR-4434, hsa-miR-4516, hsa-miR-4531, hsa-miR-4684-5p, hsa-miR-4802-3p, hsa-miR-564, hsa-miR-5703, hsa-miR-6514-3p, hsa-miR-6771-3p, hsa-miR-6811-3p, hsa-miR-6827-3p, hsa-miR-6847-3p, hsa-miR-7977

microRNA set: NUDCD2
